# Unclassified sulfur group oxidoreductases (OXRS-U)

Organism: Drosophila melanogaster
Source: FlyBase gene groups

Members (6):
CG11007, CG7950, CG42376, Srx, CG7484, Coa7

Identifier: FBgg0001822
Parent terms: subgroup of Sulfur group oxidoreductases (OXRS)
